# external side of apical plasma membrane

Organism: Rattus norvegicus
Source: Gene Ontology annotations
Aspect: cellular component
Evidence codes: IBA biological aspect of ancestor; IDA direct assay; ISO sequence orthology; ISS sequence or structural similarity

The leaflet the apical region of the plasma membrane that faces the extracellular side of the cell, including any protein embedded in, attached to, or peripherally associated with it.

Genes annotated directly (6):
- Slc38a1 (solute carrier family 38, member 1): located in, IDA (part of glutamatergic neuron; part of GABAergic neuron) PMID:12684517
- Abcc4 (ATP binding cassette subfamily C member 4): located in, IDA (part of brain microvascular endothelial cell) PMID:18619525
- Lct (lactase): is active in, IBA | located in, ISS; ISO
- Abcb1b (ATP-binding cassette, sub-family B member 1B): located in, IDA (part of brain microvascular endothelial cell) PMID:18619525
- Abcg2 (ATP binding cassette subfamily G member 2): located in, IDA (part of brain microvascular endothelial cell) PMID:18619525
- Slc7a5 (solute carrier family 7 member 5): located in, IDA (part of brain microvascular endothelial cell) PMID:18619525

Identifier: GO:0098591
Parent terms: is a external side of plasma membrane; part of apical plasma membrane
